Ergotamine
Homo sapiens, Harmonizome dataset HMDB Metabolites of Enzymes

A peptide ergot alkaloid that is dihydroergotamine in which a double bond replaces the single bond between positions 9 and 10. (Chemical Entities of Biological Interest Ontology, CHEBI_64318)

Link: http://www.hmdb.ca/metabolites/HMDB14834
Set type: metabolite
Association: protein-metabolite associations by manual literature curation
Measurement: association by literature curation

Genes (13):
ABCB1, ADRA1A, ADRA1B, ADRA1D, ADRA2A, ADRA2B, CYP1A2, CYP3A4, DRD2, HTR1B, HTR1D, HTR2A, SLC6A2
